Organism: Homo sapiens
Source: Harmonizome dataset GeneSigDB Published Gene Signatures
Set type: PubMedID
Association: gene-PubMedID associations by PubMedID of publication reporting gene signature
Measurement: association by data aggregation

Genes (11):
- ATP5PD (ATP synthase peripheral stalk subunit d)
- SESN2 (sestrin 2)
- TP53INP1 (tumor protein p53 inducible nuclear protein 1)
- DLC1 (DLC1 Rho GTPase activating protein)
- TOMM6 (translocase of outer mitochondrial membrane 6)
- PNRC1 (proline rich nuclear receptor coactivator 1)
- BOLA3 (bolA family member 3)
- TUBB4A (tubulin beta 4A class IVa)
- LIMK2 (LIM domain kinase 2)
- FBXO22 (F-box protein 22)
- BBC3 (BCL2 binding component 3)

Set: 15756011-Table3Up
Study: PMID:15756011
Link: http://genesigdb.org/genesigdb/signaturedetail.jsp?signatureId=15756011-Table3Up
